GAS8 (Homo sapiens): relations recorded in curated interaction databases

GAS8 interacts with ARL6IP1 (IntAct/BioGRID) [PMID 32296183]; BCAR3 (IntAct/BioGRID) [PMID 32296183]; BORCS6 (IntAct/BioGRID) [PMID 32296183]; BYSL (IntAct/BioGRID) [PMID 32296183]; C1orf35 (IntAct/BioGRID) [PMID 32296183]; CARD10 (IntAct/BioGRID) [PMID 32296183]; CARD9 (IntAct/BioGRID) [PMID 32296183]; CBFA2T3 (BioGRID) [PMID 32296183]; CCDC125 (IntAct/BioGRID) [PMID 32296183]; CCDC146 (IntAct/BioGRID) [PMID 32296183]; CCDC6 (IntAct/BioGRID) [PMID 32296183]; CCHCR1 (IntAct/BioGRID) [PMID 32296183]; CCNG1 (IntAct/BioGRID) [PMID 32296183]; CDC37 (IntAct/BioGRID) [PMID 32296183]; CDR2 (IntAct/BioGRID) [PMID 32296183]; CEP70 (IntAct/BioGRID) [PMID 32296183]; CFAP53 (IntAct/BioGRID) [PMID 32296183]; CIAO1 (IntAct/BioGRID) [PMID 17353931]; CINP (IntAct/BioGRID) [PMID 32296183]; CKS1B (IntAct/BioGRID) [PMID 32296183]; COG6 (IntAct/BioGRID) [PMID 32296183]; CPSF7 (IntAct/BioGRID) [PMID 32296183]; CRYBB1 (IntAct/BioGRID) [PMID 32296183]; CT45A1 (IntAct/BioGRID) [PMID 32296183]; CWF19L2 (IntAct/BioGRID) [PMID 32296183].
GAS8 interacts with CYSRT1 (IntAct/BioGRID) [PMID 32296183]; DAXX (IntAct/BioGRID) [PMID 32296183]; DDX17 (IntAct/BioGRID) [PMID 32296183]; DISC1 (IntAct/BioGRID) [PMID 32296183]; DMAP1 (IntAct/BioGRID) [PMID 32296183]; EAF1 (IntAct/BioGRID) [PMID 32296183]; EHHADH (IntAct/BioGRID) [PMID 32296183]; EIF1AD (IntAct/BioGRID) [PMID 32296183]; ERCC1 (IntAct/BioGRID) [PMID 32296183]; EVI5L (IntAct/BioGRID) [PMID 32296183]; FAM161A (IntAct/BioGRID) [PMID 32296183]; FAM161B (IntAct/BioGRID) [PMID 32296183]; FHL2 (IntAct/BioGRID) [PMID 32296183]; GADD45GIP1 (IntAct/BioGRID) [PMID 32296183]; GCC1 (IntAct/BioGRID) [PMID 32296183]; GEM (IntAct/BioGRID) [PMID 32296183]; GOLGA2 (IntAct/BioGRID) [PMID 32296183]; GPRASP3 (IntAct/BioGRID) [PMID 32296183]; GRIPAP1 (IntAct/BioGRID) [PMID 32296183]; GSTA4 (IntAct/BioGRID) [PMID 32296183]; HEATR6 (BioGRID) [PMID 26344197]; HEXIM2 (IntAct/BioGRID) [PMID 32296183]; HOMER3 (IntAct/BioGRID) [PMID 32296183]; HOMEZ (BioGRID) [PMID 32296183]; HOXA1 (IntAct/BioGRID) [PMID 32296183].
GAS8 interacts with HSF2BP (IntAct/BioGRID) [PMID 32296183]; IGFBP6 (IntAct/BioGRID) [PMID 32296183]; IQCB1 (IntAct/BioGRID) [PMID 21565611]; KDM1A (IntAct/BioGRID) [PMID 32296183]; KRT14 (IntAct/BioGRID) [PMID 32296183]; KRT15 (IntAct/BioGRID) [PMID 32296183]; KRT16 (IntAct/BioGRID) [PMID 32296183]; KRT19 (BioGRID) [PMID 34079125]; KRT27 (IntAct/BioGRID) [PMID 32296183, 33961781]; L3MBTL2 (IntAct/BioGRID) [PMID 32296183]; L3MBTL3 (IntAct/BioGRID) [PMID 32296183]; LASP1 (IntAct/BioGRID) [PMID 32296183]; LHX3 (IntAct/BioGRID) [PMID 32296183]; LMO1 (IntAct/BioGRID) [PMID 32296183]; LMO2 (IntAct/BioGRID) [PMID 32296183]; LRP6 (BioGRID) [PMID 26344197]; LZTS1 (IntAct/BioGRID) [PMID 32296183]; MAD1L1 (IntAct/BioGRID) [PMID 32296183]; MFAP1 (IntAct/BioGRID) [PMID 32296183]; MID2 (IntAct/BioGRID) [PMID 32296183]; MRFAP1L1 (IntAct/BioGRID) [PMID 32296183]; NDOR1 (IntAct/BioGRID) [PMID 32296183]; NKAPD1 (IntAct/BioGRID) [PMID 32296183]; PCM1 (BioGRID) [PMID 34079125]; PLK4 (IntAct/BioGRID) [PMID 32296183].
GAS8 interacts with PNKP (IntAct/BioGRID) [PMID 32296183]; PNMA5 (IntAct/BioGRID) [PMID 32296183]; POLR1C (IntAct/BioGRID) [PMID 32296183]; POTEB3 (IntAct/BioGRID) [PMID 32296183]; PPFIA1 (IntAct/BioGRID) [PMID 32296183]; PRDM14 (IntAct/BioGRID) [PMID 32296183]; PRKN (BioGRID) [PMID 35256949]; PRMT5 (IntAct/BioGRID) [PMID 32296183]; PRPF18 (IntAct/BioGRID) [PMID 32296183]; RALBP1 (IntAct/BioGRID) [PMID 32296183]; RBAK (IntAct/BioGRID) [PMID 32296183]; RET (BioGRID) [PMID 34079125]; RINT1 (IntAct/BioGRID) [PMID 32296183]; RUBCN (IntAct/BioGRID) [PMID 32296183]; SCNM1 (IntAct/BioGRID) [PMID 32296183]; SKIL (IntAct/BioGRID) [PMID 32296183]; SORBS3 (IntAct/BioGRID) [PMID 32296183]; SP7 (IntAct/BioGRID) [PMID 32296183]; SPATA18 (IntAct/BioGRID) [PMID 32296183]; SPG21 (IntAct/BioGRID) [PMID 32296183]; STAC3 (IntAct/BioGRID) [PMID 32296183]; TCEA2 (IntAct/BioGRID) [PMID 32296183]; THAP1 (IntAct/BioGRID) [PMID 32296183]; TNFAIP3 (IntAct/BioGRID) [PMID 32296183]; TP63 (BioGRID) [PMID 20308539].
GAS8 interacts with TP73 (BioGRID) [PMID 20308539]; TRAF2 (IntAct/BioGRID) [PMID 32296183]; TRAF5 (IntAct/BioGRID) [PMID 32296183]; TRIM41 (IntAct/BioGRID) [PMID 32296183]; TRIM54 (IntAct/BioGRID) [PMID 32296183]; TSFM (IntAct/BioGRID) [PMID 32296183]; TSGA10IP (IntAct/BioGRID) [PMID 32296183]; TUBA8 (BioGRID) [PMID 32296183]; TXLNA (IntAct/BioGRID) [PMID 32296183]; TXLNB (IntAct/BioGRID) [PMID 32296183]; USHBP1 (IntAct/BioGRID) [PMID 32296183]; YES1 (IntAct/BioGRID) [PMID 32296183]; YJU2 (IntAct/BioGRID) [PMID 32296183]; ZBTB22 (IntAct/BioGRID) [PMID 32296183]; ZBTB26 (IntAct/BioGRID) [PMID 32296183]; ZBTB39 (IntAct/BioGRID) [PMID 32296183]; ZNF212 (IntAct/BioGRID) [PMID 32296183]; ZNF250 (IntAct/BioGRID) [PMID 32296183]; ZNF572 (IntAct/BioGRID) [PMID 32296183]; ZNF620 (IntAct/BioGRID) [PMID 32296183]; ZNF629 (IntAct/BioGRID) [PMID 32296183]; ZNF792 (IntAct/BioGRID) [PMID 32296183].
GAS8 is in a complex with CCDC65 (IntAct) [PMID 14681455, 37258679]; CDK11B (CORUM) [PMID 11960984]; DHX15 (CORUM) [PMID 11960984]; DRC1 (IntAct) [PMID 14681455, 37258679]; DRC3 (IntAct) [PMID 14681455, 37258679]; DRC7 (IntAct) [PMID 14681455, 37258679]; EFCAB2 (IntAct) [PMID 14681455, 37258679]; FBXL13 (IntAct) [PMID 14681455, 37258679]; IQCA1 (IntAct) [PMID 14681455, 37258679]; IQCD (IntAct) [PMID 14681455, 37258679]; IQCG (IntAct) [PMID 14681455, 37258679]; MND1 (CORUM) [PMID 11960984]; PIN4 (CORUM) [PMID 11960984]; RBM28 (CORUM) [PMID 11960984]; RPL10 (CORUM) [PMID 11960984]; RPL10A (CORUM) [PMID 11960984]; RPS9 (CORUM) [PMID 11960984]; RSL1D1 (CORUM) [PMID 11960984]; TCTE1 (IntAct) [PMID 14681455, 37258679]; TPX2 (CORUM) [PMID 11960984]; TUBA1B (CORUM) [PMID 11960984].